Set: lagging strand elongation
Species: Homo sapiens
Database: Harmonizome dataset GO Biological Process Annotations 2023
Description: The synthesis of DNA from a template strand in a net 3' to 5' direction. Lagging strand DNA elongation proceeds by discontinuous synthesis of short stretches of DNA, known as Okazaki fragments, from RNA primers; these fragments are then joined by DNA ligase. Although each segment of nascent DNA is synthesized in the 5' to 3' direction, the overall direction of lagging strand synthesis is 3' to 5', mirroring the progress of the replication fork. (Gene Ontology, GO_0006273)
Link: http://amigo.geneontology.org/amigo/term/GO_0006273
Set type: biological process
Association: gene-biological process associations from curated gene annotations
Measurement: association by literature curation

Genes (4):
DNA2 LIG1 LIG3 POLA1
